Organism: Homo sapiens
Source: Harmonizome dataset GO Biological Process Annotations 2023
Set type: biological process
Association: gene-biological process associations from curated gene annotations
Measurement: association by literature curation

Genes (2):
HSD3B1, HSD3B2

Set: response to corticosterone
Any process that results in a change in state or activity of a cell or an organism (in terms of movement, secretion, enzyme production, gene expression, etc.) as a result of a corticosterone stimulus. Corticosterone is a 21 carbon steroid hormone of the corticosteroid type, produced in the cortex of the adrenal glands. In many species, corticosterone is the principal glucocorticoid, involved in regulation of fuel metabolism, immune reactions, and stress responses. (Gene Ontology, GO_0051412)
Link: http://amigo.geneontology.org/amigo/term/GO_0051412
